Organism: Homo sapiens
Source: miEAA, miRWalk GO mature

microRNAs (170):
hsa-let-7a-5p, hsa-let-7b-5p, hsa-let-7c-5p, hsa-let-7e-5p, hsa-let-7f-5p, hsa-miR-1-3p, hsa-miR-100-5p, hsa-miR-101-3p, hsa-miR-103a-3p, hsa-miR-106a-5p, hsa-miR-106b-3p, hsa-miR-106b-5p, hsa-miR-10a-3p, hsa-miR-10a-5p, hsa-miR-1180-3p, hsa-miR-122-5p, hsa-miR-1226-3p, hsa-miR-1227-3p, hsa-miR-1229-3p, hsa-miR-124-3p, hsa-miR-125b-5p, hsa-miR-128-3p, hsa-miR-129-5p, hsa-miR-1296-5p, hsa-miR-1303,
hsa-miR-1307-3p, hsa-miR-130a-3p, hsa-miR-130b-5p, hsa-miR-132-3p, hsa-miR-133a-3p, hsa-miR-133b, hsa-miR-135a-5p, hsa-miR-135b-5p, hsa-miR-137-3p, hsa-miR-141-3p, hsa-miR-142-3p, hsa-miR-144-3p, hsa-miR-145-5p, hsa-miR-148a-3p, hsa-miR-148b-3p, hsa-miR-149-5p, hsa-miR-150-5p, hsa-miR-151a-5p, hsa-miR-155-5p, hsa-miR-15a-5p, hsa-miR-15b-5p, hsa-miR-16-5p, hsa-miR-17-3p, hsa-miR-17-5p, hsa-miR-181a-5p,
hsa-miR-181b-5p, hsa-miR-181c-5p, hsa-miR-183-5p, hsa-miR-185-5p, hsa-mir-186, hsa-miR-186-5p, hsa-miR-18a-3p, hsa-miR-18a-5p, hsa-miR-18b-5p, hsa-miR-192-5p, hsa-miR-193b-3p, hsa-miR-195-5p, hsa-miR-196a-5p, hsa-miR-196b-5p, hsa-miR-197-3p, hsa-miR-199a-3p, hsa-miR-19a-3p, hsa-miR-19b-3p, hsa-miR-200c-3p, hsa-miR-205-5p, hsa-miR-206, hsa-miR-20a-5p, hsa-miR-21-5p, hsa-miR-210-3p, hsa-miR-212-3p,
hsa-miR-215-5p, hsa-miR-216a-5p, hsa-miR-218-5p, hsa-miR-221-3p, hsa-miR-222-3p, hsa-miR-224-5p, hsa-miR-23a-3p, hsa-miR-23b-3p, hsa-miR-24-2-5p, hsa-miR-24-3p, hsa-miR-25-3p, hsa-miR-26a-5p, hsa-miR-26b-5p, hsa-miR-27a-3p, hsa-miR-27b-3p, hsa-miR-296-3p, hsa-miR-29a-3p, hsa-miR-29b-3p, hsa-miR-29c-3p, hsa-miR-301a-3p, hsa-miR-302a-3p, hsa-miR-302c-3p, hsa-miR-30a-5p, hsa-miR-30b-5p, hsa-miR-30c-2-3p,
hsa-miR-30c-5p, hsa-miR-30e-3p, hsa-mir-31, hsa-miR-31-5p, hsa-miR-3200-3p, hsa-miR-320a-3p, hsa-miR-324-3p, hsa-miR-324-5p, hsa-miR-326, hsa-miR-328-3p, hsa-miR-330-3p, hsa-miR-330-5p, hsa-miR-331-3p, hsa-miR-335-5p, hsa-miR-338-3p, hsa-miR-339-5p, hsa-miR-33a-5p, hsa-miR-340-5p, hsa-miR-342-3p, hsa-miR-34a-5p, hsa-miR-34b-3p, hsa-miR-34b-5p, hsa-miR-34c-5p, hsa-miR-373-3p, hsa-miR-375-3p,
hsa-miR-377-3p, hsa-miR-378a-3p, hsa-miR-3909, hsa-miR-409-3p, hsa-miR-421, hsa-miR-423-3p, hsa-miR-423-5p, hsa-miR-424-5p, hsa-miR-425-5p, hsa-miR-449a, hsa-miR-449b-5p, hsa-miR-449c-5p, hsa-miR-455-3p, hsa-miR-484, hsa-miR-504-5p, hsa-miR-505-3p, hsa-miR-505-5p, hsa-miR-542-3p, hsa-miR-562, hsa-miR-590-3p, hsa-miR-608, hsa-miR-615-3p, hsa-miR-625-5p, hsa-miR-628-3p, hsa-miR-633,
hsa-miR-671-5p, hsa-miR-7-5p, hsa-miR-744-3p, hsa-miR-744-5p, hsa-miR-758-3p, hsa-miR-769-3p, hsa-miR-769-5p, hsa-miR-877-3p, hsa-miR-877-5p, hsa-miR-9-5p, hsa-miR-92a-3p, hsa-miR-92b-3p, hsa-miR-93-3p, hsa-miR-93-5p, hsa-miR-940, hsa-miR-96-5p, hsa-miR-98-5p, hsa-miR-99a-5p, hsa-miR-99b-3p, hsa-miR-99b-5p

microRNA set: GO0043025 neuronal cell body
